fatty acid beta-oxidation using acyl-CoA dehydrogenase
Schizosaccharomyces pombe, Gene Ontology annotations

A fatty acid beta-oxidation pathway in which the initial step of each oxidation cycle, which converts an acyl-CoA to a trans-2-enoyl-CoA, is catalyzed by acyl-CoA dehydrogenase; the electrons removed by oxidation pass through the respiratory chain to oxygen and leave H2O as the product. Fatty acid beta-oxidation begins with the addition of coenzyme A to a fatty acid, and ends when only two or three carbons remain (as acetyl-CoA or propionyl-CoA respectively).

Identifier: GO:0033539
Parent terms: is a fatty acid beta-oxidation
Aspect: biological process
Evidence codes: IBA biological aspect of ancestor

Genes annotated directly (2):
- etf1 (electron transfer flavoprotein alpha subunit): involved in, IBA
- etf2 (electron transfer flavoprotein alpha subunit): involved in, IBA
